EMC10 (Homo sapiens): relations recorded in curated interaction databases

EMC10 interacts with ADIPOQ (BioGRID) [PMID 33961781]; CCDC47 (BioGRID) [PMID 35271311]; CCR2 (IntAct/BioGRID) [PMID 28298427]; CGRRF1 (BioGRID) [PMID 32614325]; CLEC4E (BioGRID) [PMID 34709727]; CYB5B (BioGRID) [PMID 31536960]; DNAJC1 (BioGRID) [PMID 33957083]; DNAJC16 (BioGRID) [PMID 33957083]; DNAJC22 (BioGRID) [PMID 33957083]; DNAJC25 (BioGRID) [PMID 33957083]; EMC1 (IntAct/BioGRID) [PMID 27342126, 32439656, 33961781, 35271311]; EMC2 (IntAct/BioGRID) [PMID 22119785, 26186194, 26496610, 27342126, 28514442, 32439656 and 2 more]; EMC3 (IntAct/BioGRID) [PMID 22119785, 28514442, 32439656, 33961781, 35271311]; EMC4 (IntAct/BioGRID) [PMID 32439656, 33961781, 35271311]; EMC6 (IntAct/BioGRID) [PMID 32439656, 33961781]; EMC7 (IntAct/BioGRID) [PMID 22119785, 28514442, 32439656, 33961781, 35271311]; EMC8 (IntAct/BioGRID) [PMID 22119785, 32439656]; EMC9 (IntAct/BioGRID) [PMID 28514442, 32439656, 33961781]; FBXO6 (BioGRID) [PMID 33961781]; GJB1 (BioGRID) [PMID 30737405]; GPR52 (BioGRID) [PMID 26186194]; KCNK16 (BioGRID) [PMID 26186194, 33961781]; LMBR1L (BioGRID) [PMID 31073040]; MMGT1 (IntAct/BioGRID) [PMID 22119785, 26496610, 27342126, 32439656, 33961781]; MOV10 (BioGRID) [PMID 22658674].
EMC10 interacts with OR4N2 (BioGRID) [PMID 33961781]; OTULINL (BioGRID) [PMID 31056421]; OXTR (IntAct/BioGRID) [PMID 28298427]; PRPF40A (BioGRID) [PMID 35271311]; RAC2 (BioGRID) [PMID 31871319]; RHOA (BioGRID) [PMID 31871319]; RHOC (BioGRID) [PMID 31871319]; RHOD (BioGRID) [PMID 31871319]; RHOG (BioGRID) [PMID 31871319]; SCGB1D1 (IntAct/BioGRID) [PMID 28514442]; SDF2L1 (IntAct/BioGRID) [PMID 26186194, 28514442]; SEC63 (BioGRID) [PMID 33957083]; SLC18A1 (BioGRID) [PMID 26186194]; SLC28A2 (BioGRID) [PMID 33961781]; SMO (IntAct/BioGRID) [PMID 28298427]; ST7 (BioGRID) [PMID 29395067]; TCTN2 (IntAct/BioGRID) [PMID 26638075]; TCTN3 (IntAct/BioGRID) [PMID 26638075]; TGOLN2 (BioGRID) [PMID 35696571]; TMEM106B (BioGRID) [PMID 33545068]; TMPRSS4 (BioGRID) [PMID 34709727]; TRDN (IntAct/BioGRID) [PMID 28514442, 33961781].
EMC10 is in a complex with EMC1 (IntAct) [PMID 14681455, 29242231, 32439656, 32459176]; EMC2 (IntAct) [PMID 14681455, 29242231, 32439656, 32459176]; EMC3 (IntAct) [PMID 14681455, 29242231, 32439656, 32459176]; EMC4 (IntAct) [PMID 14681455, 29242231, 32439656, 32459176]; EMC6 (IntAct) [PMID 14681455, 29242231, 32439656, 32459176]; EMC7 (IntAct) [PMID 14681455, 29242231, 32439656, 32459176]; EMC8 (IntAct) [PMID 14681455, 29242231, 32439656, 32459176]; EMC9 (IntAct) [PMID 14681455, 29242231, 32439656, 32459176]; MMGT1 (IntAct) [PMID 14681455, 29242231, 32439656, 32459176].